regulation of adipose tissue development (GO:1904177)
Homo sapiens, miEAA, GO Annotations indirect mature

microRNAs (90):
hsa-miR-6804-3p, hsa-miR-3667-3p, hsa-miR-8083, hsa-miR-4753-3p, hsa-miR-6734-3p, hsa-miR-665, hsa-miR-30d-3p, hsa-miR-3190-5p, hsa-miR-1304-3p, hsa-miR-4659a-3p, hsa-miR-574-5p, hsa-miR-4524a-3p, hsa-miR-1207-3p, hsa-miR-2467-3p, hsa-miR-3612, hsa-miR-6833-3p, hsa-miR-5010-3p, hsa-miR-377-5p, hsa-miR-5007-5p, hsa-miR-500a-3p, hsa-miR-1303, hsa-miR-611, hsa-miR-1305, hsa-miR-6506-5p, hsa-miR-6086,
hsa-miR-650, hsa-miR-3675-3p, hsa-miR-4750-3p, hsa-miR-1236-3p, hsa-miR-4797-5p, hsa-miR-129-5p, hsa-miR-7114-3p, hsa-miR-5089-5p, hsa-miR-548c-3p, hsa-miR-6885-3p, hsa-miR-4659b-3p, hsa-miR-548s, hsa-miR-150-5p, hsa-miR-6511a-5p, hsa-miR-3672, hsa-miR-6515-3p, hsa-miR-6787-3p, hsa-miR-4768-5p, hsa-miR-6800-3p, hsa-miR-223-5p, hsa-miR-4514, hsa-miR-3664-5p, hsa-miR-1267, hsa-miR-5692a, hsa-miR-3926,
hsa-miR-4662a-5p, hsa-miR-455-3p, hsa-miR-30e-3p, hsa-miR-6516-5p, hsa-miR-147a, hsa-miR-335-3p, hsa-miR-186-3p, hsa-miR-6823-3p, hsa-miR-4661-5p, hsa-miR-8055, hsa-miR-6864-3p, hsa-miR-1180-5p, hsa-miR-6840-3p, hsa-miR-3652, hsa-miR-30a-3p, hsa-miR-744-3p, hsa-miR-4695-5p, hsa-miR-512-5p, hsa-miR-4257, hsa-miR-4430, hsa-miR-4684-5p, hsa-miR-1827, hsa-miR-622, hsa-miR-3131, hsa-miR-4423-5p,
hsa-miR-4639-3p, hsa-miR-1910-3p, hsa-miR-3160-5p, hsa-miR-3166, hsa-miR-6501-5p, hsa-miR-4692, hsa-miR-548m, hsa-miR-6818-5p, hsa-miR-6844, hsa-miR-619-5p, hsa-miR-6794-3p, hsa-miR-6809-3p, hsa-miR-6867-5p, hsa-miR-6832-3p, hsa-miR-367-5p
